Organism: Sus scrofa
Source: Gene Ontology annotations
Aspect: molecular function
Evidence codes: IBA biological aspect of ancestor; IEA electronic annotation; ISS sequence or structural similarity

Genes annotated directly (2):
- CLDN16 (claudin 16): enables, IBA; IEA
- CLDN17 (claudin 17): enables, ISS; IBA; IEA

Genes annotated directly: enables, IBA (4):
A0A287B9M0, CLDN10, CLDN15, CLDN8

GO term: paracellular tight junction channel activity
Enables size- and charge-selective transport of solutes through a tight junction barrier paracellularly, across the epithelium.
Identifier: GO:0160187
Synonyms: claudin pore
Parent terms: is a transporter activity
